# RB1 (RB transcriptional corepressor 1)

Organism: Homo sapiens
Source: TFLink, small-scale evidence

Targets (34):
- PCNA (proliferating cell nuclear antigen): chromatin immunoprecipitation assay, inferred by curator [GTRD, ReMap, TRRUST]; PMID 29087512, 29126285, 27924024, 9671466
- CDH1 (cadherin 1): inferred by curator [TRRUST]; PMID 12391156, 29087512
- RBL1 (RB transcriptional corepressor like 1): chromatin immunoprecipitation assay, inferred by curator [GTRD, ReMap, TRRUST]; PMID 29087512, 29126285, 27924024, 9671466
- E2F3 (E2F transcription factor 3): chromatin immunoprecipitation assay, inferred by curator [GTRD, ReMap, TRRUST]; PMID 29087512, 20428827, 29126285, 27924024
- ATF2 (activating transcription factor 2): chromatin immunoprecipitation assay, inferred by curator [GTRD, ReMap, TRRUST]; PMID 27924024, 29087512, 29126285, 7702750
- VEGFA (vascular endothelial growth factor A): chromatin immunoprecipitation assay, inferred by curator [GTRD, ReMap, TRRUST]; PMID 29126285, 29087512, 16007189, 27924024
- HBP1 (HMG-box transcription factor 1): chromatin immunoprecipitation assay, inferred by curator [GTRD, ReMap, TRRUST]; PMID 27924024, 29087512, 29126285, 16966377
- FGFR1 (fibroblast growth factor receptor 1): inferred by curator [TRRUST]; PMID 19303924, 29087512
- WRN (WRN RecQ like helicase): chromatin immunoprecipitation assay, inferred by curator [GTRD, TRRUST]; PMID 29087512, 27924024, 11896071
- TFDP1 (transcription factor Dp-1): chromatin immunoprecipitation assay, inferred by curator [GTRD, ReMap, TRRUST]; PMID 27924024, 29087512, 29126285, 8223441
- E2F2 (E2F transcription factor 2): chromatin immunoprecipitation assay, inferred by curator [GTRD, ReMap, TRRUST]; PMID 29087512, 29126285, 27924024, 9671466
- RB1 (RB transcriptional corepressor 1): chromatin immunoprecipitation assay, inferred by curator [GTRD, ReMap, TRRUST]; PMID 8264596, 29087512, 29126285, 27924024
- IGF1 (insulin like growth factor 1): inferred by curator [TRRUST]; PMID 18281476, 29087512
- DNMT3A (DNA methyltransferase 3 alpha): chromatin immunoprecipitation assay, inferred by curator [GTRD, ReMap, TRRUST]; PMID 29087512, 22733537, 29126285, 27924024
- DHFR (dihydrofolate reductase): chromatin immunoprecipitation assay, inferred by curator [GTRD, TRRUST]; PMID 29087512, 27924024, 9671466
- E2F1 (E2F transcription factor 1): chromatin immunoprecipitation assay, inferred by curator [GTRD, ReMap, TRRUST]; PMID 21602887, 11939591, 29126285, 1534305, 9326598, 27924024 and 5 more
- DDIT3 (DNA damage inducible transcript 3): inferred by curator [TRRUST]; PMID 20971808, 29087512
- EBNA1BP2 (EBNA1 binding protein 2): chromatin immunoprecipitation assay, inferred by curator [GTRD, TRRUST]; PMID 22169551, 29087512, 27924024
- SP1 (Sp1 transcription factor): chromatin immunoprecipitation assay, inferred by curator [GTRD, ReMap, TRRUST]; PMID 27924024, 29087512, 29126285, 7702750
- FZR1 (fizzy and cell division cycle 20 related 1): chromatin immunoprecipitation assay, inferred by curator [GTRD, ReMap, TRRUST]; PMID 12391156, 29087512, 29126285, 27924024
- BRCA1 (BRCA1 DNA repair associated): chromatin immunoprecipitation assay, inferred by curator [GTRD, ReMap, TRRUST]; PMID 27924024, 29087512, 29126285, 20068145
- PPARG (peroxisome proliferator activated receptor gamma): chromatin immunoprecipitation assay, inferred by curator [GTRD, TRRUST]; PMID 20971808, 29087512, 27924024
- SFTPD (surfactant protein D): inferred by curator [TRRUST]; PMID 29087512, 11596110
- GPIHBP1 (glycosylphosphatidylinositol anchored high density lipoprotein binding protein 1): inferred by curator [TRRUST]; PMID 29087512, 16966377
- CDK1 (cyclin dependent kinase 1): chromatin immunoprecipitation assay, inferred by curator [GTRD, ReMap, TRRUST]; PMID 29126285, 29087512, 8270002, 27924024
- BIRC5 (baculoviral IAP repeat containing 5): chromatin immunoprecipitation assay, inferred by curator [GTRD, ReMap, TRRUST]; PMID 29087512, 29126285, 27924024, 18504435
- DAND5 (DAN domain BMP antagonist family member 5): chromatin immunoprecipitation assay, inferred by curator [GTRD, ReMap, TRRUST]; PMID 27924024, 29087512, 29126285, 7702750
- MAP3K5 (mitogen-activated protein kinase kinase kinase 5): chromatin immunoprecipitation assay, inferred by curator [GTRD, ReMap, TRRUST]; PMID 19610065, 29087512, 29126285, 27924024
- MYC (MYC proto-oncogene, bHLH transcription factor): chromatin immunoprecipitation assay, inferred by curator [GTRD, ReMap, TRRUST]; PMID 10200487, 29126285, 7680889, 27924024, 29087512, 9671466
- FOS (Fos proto-oncogene, AP-1 transcription factor subunit): chromatin immunoprecipitation assay, inferred by curator [GTRD, ReMap, TRRUST]; PMID 29126285, 7680889, 27924024, 1909121, 29087512
- ELF1 (E74 like ETS transcription factor 1): chromatin immunoprecipitation assay, inferred by curator [GTRD, ReMap, TRRUST]; PMID 27924024, 29087512, 29126285, 7702750
- TP53BP2 (tumor protein p53 binding protein 2): chromatin immunoprecipitation assay, inferred by curator [GTRD, ReMap, TRRUST]; PMID 19610065, 29087512, 29126285, 27924024
- TGFBI (transforming growth factor beta induced): chromatin immunoprecipitation assay, inferred by curator [GTRD, TRRUST]; PMID 7680889, 29087512, 27924024
- CDKN1A (cyclin dependent kinase inhibitor 1A): chromatin immunoprecipitation assay, inferred by curator [GTRD, TRRUST]; PMID 14527674, 29087512, 27924024, 9671466
